Gene set: RL HAEMATOPOIETIC AND LYMPHOID TISSUE
Species: Homo sapiens
Database: Enrichr library Cancer Cell Line Encyclopedia
Set type: genes highly expressed in a cancer cell line relative to other lines
Resource: https://portals.broadinstitute.org/ccle/home

Genes (288):
SIT1, CD19, ANGPT4, EML6, SPIB, LOC100505870, TAGAP, CD79A, SH2B2, NLRC4, PDGFD, CAMP, OGG1, ZNF81, PPHLN1, CFAP65, ANGPTL6, ACY3, KCTD7, SMAD5-AS1, IGHV1-69, C16orf86, GRAP, MS4A1, DNAJC3-DT,
LOC100505905, CAB39L, VAMP1, RAD51B, FGL2, NFATC1, OPRL1, CCDC38, LINC-PINT, MAST2, SENP8, TXLNB, IKZF3, IZUMO4, GGA2, SMARCB1, LOC100505533, AICDA, SNX22, CYB561A3, SPATA12, ZNF876P, CD86, IGKV4-1, NAPSB,
CHN2, MYO9A, TMEM174, VPREB3, R3HCC1L, VNN2, TNFRSF18, EEPD1, DLG2, LOC100505947, RSPH6A, CELA3A, LOC100506762, BEND4, GDPD5, INSC, CFAP119, C15orf62, IMP4, PTPN18, LOC284933, IRAG2, ODF4, SLC2A5, STAP1,
BCL6, APOBEC4, GLRA3, ITSN2, MRGPRX1, SPI1, GNB3, KLRG1, ANKRD44, BPNT1, LOC100505554, ASMTL-AS1, RECQL5, LTB, SEMA4A, SPATA46, LINC00528, ATP13A4, GHRHR, BANK1, LINC00112, GNGT2, LOC100130458, PTPRCAP, CCDC13,
METAP2, HLA-DOA, ZNF660, PRX, KLLN, LOC100505622, CIMIP2B, LOC100130815, USP12, LOC100507330, CYB5R5, DTX1, MARCHF8, ASB14, FBXO10, ENDOU, LOC100507006, DNAI1, CIB4, SLAMF6, CLEC7A, GTSE1-DT, LEKR1, KLHL40, LOC100652798,
BCL2L11, DNASE1, LOC100131316, DOK3, HLA-DQA1, POLD4, KLHL6, TNFRSF13C, CD27, HEMGN, CD22, TLR9, ZC3H12D, TEX9, SSMEM1, TGDS, FCRLA, SIGLEC10, LINC00471, IL21R, ABI3, ASB2, AFMID, JCHAIN, PVRIG,
LINC02877, KCNMB4, FLNB-AS1, GCGR, TMEM239, FAM186B, PTTG2, MC4R, TMC2, LOC100507228, DRC10, RNGTT, LOC100505904, CRIP3, PRDM15, ZNF461, IL40, PSMA8, IL23R, LCK, BTNL2, HLA-DOB, CD52, ITGB7, TAT,
NEIL1, AFF2, USP2, BLK, BFSP2, PDZRN4, PACSIN1, ADGRG5, SNAI3-AS1, HMCES, NLRP7, S1PR2, JAML, FGR, LOC100507423, AQP8, BEST4, LPAR5, XK, TRBV25-1, SSUH2, CPLANE2, RGS13, SHISAL2A, NEU3,
LSP1, C1orf220, LOC400604, ESR2, LY86, FER1L6-AS1, POU2F2, ZNF718, UVRAG-DT, WDFY4, CD72, CD180, CRACR2A, SNHG4, MAP3K7CL, OR5I1, ARL11, DYNLT2, OPALIN, LOC285796, LINC00593, TAKR, ZFAND4, CNR2, SLC25A27,
TCL1A, FCGR2B, GLRA2, LOC100506080, LRRC25, CBLL2, KLRC3, LOC100129716, ACP3, CPNE5, NOL4, MAPK10, ZNF589, SIGLEC1, CD247, POU2AF1, IL25, LOC730227, RIPOR2, LOC286149, LOC100507013, PMS2P1, KCNN3, TLR10, SLC5A8,
IGLL3P, CD1C, SERPINA9, PEX5, OVOL3, LINC02909, RPAP3, NLRC3, ARPP21, LINC00487, LOC339505, GCSAM, SPATC1, LINC00092, S100Z, IGHD, CXCR5, ALOX5, ADAM29, NCF4, FOLR2, TMED8, IL10RA, LOC100506502, PLD4,
ANKRD34A, TCP11L2, RAB30, CD79B, LOC100505963, SLC6A16, OGDH, SERPINB9P1, ELL3, DDI1, GSX1, NCKAP1L, IGHM
